Transcription factor: GSX2 (GS homeobox 2)
Species: Homo sapiens
Database: ChEA3 tissue library, ovary
Content: genes co-expressed with the factor in samples of this tissue

Co-expressed genes (300):
VSX2 AC006328.1 AC012005.2 RP11-42O15.2 THAP12P2 HIGD1C RP11-18B3.3 RPL5P18 RP11-310H4.6 RP3-415N12.1 HNRNPA1P73 RPL12P14 AL121657.4 CTA-415G2.2 ZNF736P8Y RP11-5A11.2 BTBD10P2 AC005776.1 POLR3C NPM1P28 OR7E117P RP11-2G17.1 MTND1P34 FAM133CP RP11-317B7.2
COX6CP8 CDCA3 RP11-332O19.2 SETP11 RP13-93L13.1 CTAGE11P RP11-204E4.4 ETF1P1 RP11-481A20.10 BNIP3P29 FARSBP1 SETP22 MTCO3P17 RP11-107K17.2 RAB41 RPL21P32 HNRNPA1P11 TERF1P1 AC023128.2 MTND2P40 AC092106.1 PPATP1 GPX1P2 AC138517.6 MPHOSPH8
OR4A14P ETV3L IL6STP1 ZFP30 CCDC30 RP11-359H18.2 AGGF1P3 HNRNPKP3 HNRNPCP8 HORMAD1 CNOT6LP1 RP11-257I8.1 RP11-102M11.1 CTD-2083E4.5 HNRNPA1P36 CBX3P5 RP11-484D2.3 RP11-1217F2.9 HNRNPA1P37 RP3-405J10.5 AC139103.1 SEPTIN14P12 RPL31P58 RP11-365O16.5 RPL31P7
ZNF849P AC126544.4 HNRNPA1P13 AC124914.3 AC105402.2 RP11-302F12.2 RPS10P3 KRABD2 RP11-1074O12.1 CPLANE1 MTND4P13 IL33R RP11-744D14.1 TLK1P1 RP6-24A23.6 RP11-382H24.2 MTA3 RPL12P4 AC007326.9 RP11-365D23.4 AC009963.6 RPL21P129 DUTP2 RP11-478B9.3 LSMEM1
RP11-252O18.3 RPL17P26 ERMN DCAF13P3 TAS2R19 SCG3 AP000866.1 UBTFL9 GMEB1 RP11-193I22.2 RP11-22B10.3 SETP3 SEL1L2 RP11-616M17.1 DYNLT2 KRTAP4-1 RPL17P20 HNRNPDP1 NTSR2 RPS13P2 CYP3A7-CYP3A51P SETP20 DORIP1 RPL5P17 IMMP1LP1
ZNF507 CDK20 B3GAT2 SETP14 CTAGE16P RPL21P127 HNRNPA1P43 PDCL3P4 KIF5B IKZF3 TAS2R63P SLC9A7 RP11-56B16.2 RPS3AP39 PLEKHA4 RP11-927P21.5 RP11-474L11.5 RP11-531F16.3 RPS3AP46 CTC-463N11.1 HNRNPA1P12 NDUFB9P2 E2F6P4 NF1P12 RP11-729L2.2
RPS4XP1 AC004019.10 CALM2P4 HSPA8P11 HSPA8P18 SLC25A52 MTND4LP5 CUL4AP1 RP11-9D8.1 RP11-673D15.8 UBE2V1P2 SLC16A6P1 TYW3 SETP5 USP9YP21 HSP90B3P AC079248.1 RP11-58A17.2 HSPA14 LDHBP2 PFN1P2 VN1R81P NPM1P48 KIAA1143 U91328.2
RP11-557F20.2 RHOXF2B OPRD1 NOTCH2NLA FZD4 KRT8P22 CTD-2542C24.14 RP4-714D9.4 NDE1 RPL12P17 TOMM20L RAB39A RP11-446E9.1 OCLM LHFPL5 HNRNPA1P52 SETP21 RAB13 LGI2 HNRNPA3P8 ZCCHC9 AGGF1P2 RMI1 KCNK2 OR7E33P
GPR171 NKAPP1 MED6 RPL12P33 SETSIP HAUS6P1 RP11-561N12.2 RPL9P25 PRCD HMGB3P15 RNF144A CSNK2A3 THAP12P3 FSD2 RP11-382N13.1 RPS15AP10 HNRNPA1P15 TMX2P1 LRR1 CCDC13 RP11-39C10.1 RP11-206F17.2 RP11-673D15.9 ARF1P2 MTND6P4
HOXD10 KRT8P9 ZUP1 RP11-430L17.1 H2BW2 OTUD3 TBC1D12 ANGEL2 RPS4XP13 HDAC2 ADAP1 ZNF37A RP11-1217F2.22 DFFBP1 C9orf152 EIF2S2P2 PARP15 ZNF44 RPS4XP17 RP11-47I22.4 CEP44 ZNF85 COA1 ZNF285 DDX27
USP46 AC110615.1 ICE2 EEF1A1P31 NPM1P24 TSNAX-DISC1 RP1-190J20.2 TAS2R15P PNMA5 BAZ2B ANKRD12 RPS7P3 RP11-114G11.3 ANKRD62P1 RPL12P15 PSMD10P1 SPP2 INSM2 BRCC3 AADAT ZNF699 RP11-50D9.1 IKZF2 PIGB SHISA9
SRD5A1 RPL7P14 FAM186A PPIEL CASP8AP2 MRPS14 NEIL3 TRAPPC3L PIK3CG ZNF429 ERLEC1P1 RP5-928E24.4 FABP5P3 ZNF682 CASP6 IGSF5 ASTE1 RP11-401L13.4 RP11-64B16.2 DDX3Y CTC-308K20.3 FBXL2 NEXN RP11-490K7.1 FANCB
